Organism: Homo sapiens
Source: DIANA-TarBase v9

Targets supported by CLASH (2):
BPGM MGST2

Targets supported by HITS-CLIP (520):
LAMB3, SFMBT1, LOXL2, ATP1A2, FAM135A, S100A1, EGLN1, RHOA, ESR1, SALL2, RAB8B, SORT1, SMG5, ARHGEF4, NEK9, GAS7, TFPT, ATP1A3, TAF1, ENO3, RTL8C, CENPF, ITPR2, ENSG00000288711, SNRNP200,
METTL9, ZNF385D, PREX1, DDX51, TENT4A, VPS4B, PRUNE2, TARDBP, LTBP3, SUGT1, TMEM101, BICRAL, CNTN4, MAP3K20, NAV2, KCNF1, STRBP, RAD50, ANKIB1, TBCD, BBS5, YTHDC2, CACNA2D1, RP2, VPS53,
ALG12, IQGAP1, FKBP5, PPP2R1B, IGF1R, GRIA2, VTI1B, CCT5, EP400, TBC1D12, ATP9A, GABRB2, PHRF1, ADAR, RUNX2, PSMA1, ADGRL1, CDH20, KCNA4, APMAP, DVL2, PLOD2, FYN, GIT2, PHC2,
RIPOR2, PLEKHB2, IGFBP7, MED29, BBS4, USP9X, CDH18, FGF2, NCBP1, STUB1, CAMKK1, SLC8A2, CLIP1, QRICH1, NCOA3, DCHS1, TNRC6C, COPS8, CDKL3, FTSJ3, RAPGEF5, DLGAP2, CCDC28A, DLGAP3, RECQL,
ITGAV, CPT1C, G3BP1, RAB6A, ABCA9, COPG2, RELN, RANBP2, SLC12A5, CRB2, ATP2B3, FCGBP, TRPM2, EPHA4, DDX19A, CCT7, ENSG00000255330, ILF3, SLC22A17, NOTCH4, EMC1, COMMD3-BMI1, ABCG1, ZNF451, EVI5L,
PCGF5, A2M, AFAP1L1, PHTF2, PICK1, RASAL2, SIKE1, HYPK, ENSG00000285982, HERC1, COPG1, AQP4, B3GAT1, DNM1, VPS18, SH3BP5, SAP30, RAB11FIP4, KIF3C, BCS1L, CNTN1, AKT3, NAPA, USP20, PREX2,
TMEM267, TRIP11, DYNC1I2, YY1AP1, BTBD8, CAPN7, MAPKAPK5, PDHX, KCNC1, CWF19L1, ANKRD44, CTNNA2, SCG5, LEMD3, ENO2, ZBTB34, FMN1, TASOR2, NCAPD2, TRIM35, COPB2, PEA15, ARHGAP39, COMMD2, SLC1A4,
SART1, ZNF618, ENSG00000290263, UACA, STK39, KIF21A, OSBPL6, RCAN1, ARHGAP44, CHD6, ARL6IP4, COL1A1, SLC1A3, LRP4, MPDZ, IK, PAAF1, ROCK2, FBXO11, HNRNPF, EEA1, SH3GL2, GOSR1, HERC2, TMOD2,
NGDN, WBP11, ENSG00000263809, SMAD5, DYRK1A, CNTNAP5, CFAP210, MRFAP1, RPLP0, NEFM, TPTEP2-CSNK1E, MRPS9, ENSG00000282034, GOLGA3, ENSG00000256206, MAPK14, PPFIA2, ZMYM4, SPTBN2, STK38, IDH2, DGKZ, STARD8, PABPC3, CCDC47,
UNC5B, UNC13A, GNL3L, SMARCB1, SEC22A, GLCCI1, CADPS, ENSG00000285238, HEPH, ABCC1, PDGFRA, ITGA6, APC, ABL1, DGKB, DNAJB6, SMC5, PDZD2, PFKFB4, P3H1, NFAT5, MAG, PHYHIPL, ENSG00000282278, EPHB6,
PC, EMC7, GRIN2B, TULP4, CDH6, DOCK1, TOMM22, AKAP13, ANK1, TRMT1, MAP2K2, ENSG00000260537, RASD2, BIRC6, NMT2, DCAF6, GON4L, ADCYAP1R1, ANAPC7, ZMYND8, HSPA4, GID8, GABRB3, RNF11, CAMSAP2,
UNC13B, TMC6, FAM199X, ITPRID2, CHSY3, STIM1, SOX2, TOMM34, MMUT, TRIM8, ENSG00000289694, RAB6B, BCL2L2, GFM1, VPS13A, ZMYND11, MIDN, PCMT1, TAOK1, ALDH2, DNM3, CPA4, CBLB, ZNF641, EIPR1,
AGO3, RSF1, NARS1, BBS10, PPP1CB, MARCKS, TPP2, HIVEP1, PPP3R1, UBAP2, TP53BP1, ACER3, RAP1B, MAP1B, METTL6, NRXN1, MTOR, KLF3, FAH, DNAJC21, DSG2, CHD9, ANO4, ENSG00000287908, NDUFS4,
CCDC174, LRRFIP2, SYT16, ZNF382, MYSM1, SLAIN1, PALS2, PDIA6, DIS3L, PDE8B, PIK3R4, RUSC1, LNX1, CNP, RNF4, PDCD6IP, UQCRC1, ENSG00000287856, WWP2, SMC1A, CBR1, NLGN1, GATC, DDX21, COMMD7,
PGM2L1, GPATCH3, MRPL57, ZYX, ENSG00000255508, EEF1G, SLC25A32, HDAC7, MAGI3, STX10, RABL3, FBXO25, ENSG00000273398, MXI1, POLN, TOP2A, SCAF1, CCDC89, FBXO38, FBXL17, MSANTD3, BTBD6, RRP12, ZC3H15, DGKG,
STXBP5, ACAP3, USP22, GNB2, KBTBD7, MAPT, DNAJC5, FNBP1, ENSG00000285505, CABP1, PAK3, KCNC2, ANLN, ARHGEF25, CC2D1A, GFPT1, DHX38, ENSG00000258466, MED30, TGFBR2, EIF4B, PPP2R5E, ATPSCKMT, SPTAN1, QSER1,
DISP3, USP19, EXPH5, APC2, CRYL1, ENSG00000290315, BRWD3, BCL2L2-PABPN1, BMS1, FN1, PDE3A, CPNE6, ATP1A4, IPO5, AKAP6, GSN, SKIC8, THOP1, ARHGAP11A-SCG5, NAV1, SDHC, CCT8, THRA, USE1, PFN2,
RPL10A, NIPAL2, PLCE1, RBM15B, TLN2, SF3B3, AFF4, PAPLN, DYNC1LI2, HDAC4, PPFIA1, CDC42, SNPH, SSX2IP, CCDC88A, PLXNA4, KIAA0232, UBE2H, PCNP, ZFYVE1, ILK, LRP6, NOMO3, CXXC5, C17orf75,
ARHGEF26, TRAPPC12, DMD, SV2A, MYH14, NDRG1, PPP1R9B, ACTR1B, BCAR3, GRM1, TCEA2, SNRPG, RFX7, EMID1, NOMO1, PPL, PLEKHM3, WIPI1, HEY1, PPP1R1B, EDC4, PRRC2B, MTCL3, TNKS, EMSY,
ZNF536, PEG10, MDGA2, PTPRT, PHF20, WDR3, PPP3CB, PVALB, IBTK, MYH11, YAP1, SCD5, DHX40, APLP2, CBLN1, MMP24, BAHD1, RRAGD, IFT57, USP32, GFAP, PIK3C3, PHIP, FAM107A, OSBPL2,
STX1B, SKIC2, SMCHD1, ENSG00000283782, LRP1B, SREK1, TMED9, MMP16, SLC9A7, MAP3K4, CACNA1B, MAP3K9, RNF14, VAC14, ARL1, CCND1, PDZRN4, BLOC1S5, HSPA1B, TEX2

Targets supported by HITS-CLIP, PAR-CLIP (147):
AARS1 AHDC1 AP2B1 ARCN1 ARHGAP5 ASH1L ATP2A2 ATXN2L AVL9 BCL2L1 BMI1 BMPR2 C6orf62 CALM1 CALR CAPN1 CCT3 CCT6A CD9 CDC42BPA CHD3 CHD4 CHD8 CHMP2B CIRBP
CLUH CNOT1 COTL1 CPSF1 CREBBP CSDE1 CSNK1E CTNNB1 DCTN1 DDX41 DIAPH1 DNAJA1 DNAJC11 DPF2 DPP9 DUSP12 DYNC1H1 EEF2 EFTUD2 EIF4G2 FASN FGFR1OP2 FLNA FLNB FUT8
GNA12 GOLGB1 GRB2 GTPBP4 HEXIM1 HGS HIPK1 HNRNPA0 HNRNPAB HNRNPH3 HSPG2 IPO7 JADE3 KIF1C KRT8 KTN1 LARGE1 LARP1 LMNB1 MACF1 MAP1A MARS1 MELK MTCL1 MTCL2
MYCBP2 MYH9 NCK2 NCOR2 NDUFS8 NHERF1 NIN NONO ODF2 PABPC1 PABPN1 PHC3 PIK3R1 PLEKHH3 PNN POLE3 POLR2E PPP1R10 PRDM2 PRR12 PSMD3 PTPRF PUM1 RC3H2 RDH11
RLIM RNF40 RPL26 RPS23 RSBN1L RSRC2 SEC16A SETD2 SF3A1 SH2B2 SLC1A5 SLC7A1 SMARCA5 SMS SNRNP70 SNX2 SPEN SPTBN1 SRCAP SRRM2 SRRT SYNGR2 TALDO1 TLN1 TMEM127
TMSB10 TNC TNRC18 TRAP1 TRIM28 TRIO TSC2 TUBB TUT4 UPF1 USF1 USP1 VDAC2 VIM WBP2 ZC3H7B ZCCHC3 ZFHX3 ZFP36L1 ZHX3 ZMAT2 ZNF462

Targets supported by PAR-CLIP (843):
AACS, ABCA2, ABCF2, ACBD3, ACLY, ACSL3, ACTB, ACTG1, ACTN4, ACTR1A, ACTR3, ACVR1B, ADD1, ADD2, AEN, AFDN, AFG2B, AFG3L2, AGAP1, AGO2, AGTRAP, AIMP1, AIP, AKAP17A, AKAP8L,
AKT1, AKT1S1, AKT2, ALAS1, ALDH1A3, ALDH1B1, ALKBH5, AMBRA1, AMMECR1L, AMOTL2, ANAPC11, ANKFY1, ANKRD11, ANKRD52, ANP32A, ANXA5, AP1G1, AP2A1, APH1A, APLN, APP, APTX, ARAP1, ARF6, ARFIP2,
ARFRP1, ARHGAP17, ARHGEF12, ARID1A, ARID5B, ARIH1, ARIH2, ARL2BP, ARMC5, ARPP19, ASB13, ASB6, ASPH, ASPM, ATG14, ATG16L1, ATG7, ATL3, ATN1, ATP1A1, ATP5ME, ATP6V0D1, ATP6V1A, ATP6V1D, ATXN1L,
B4GALNT4, B4GALT1, B4GALT3, BAG6, BAHCC1, BAZ1B, BAZ2A, BCAP31, BCL9L, BCLAF1, BHLHE40, BLCAP, BLTP2, BMERB1, BOD1L1, BPTF, BRD4, BRPF1, BRPF3, BTBD2, BTBD7, BUD23, BUD31, BYSL, C18orf32,
C1orf174, C1orf35, C1QBP, C5orf15, CABIN1, CAD, CALM2, CALU, CAMK2N2, CANT1, CARS1, CASC3, CAV2, CCAR2, CCDC102A, CCDC106, CCDC6, CCDC86, CCNB1, CCND2, CCNE2, CCNF, CCNL2, CCNT1, CCP110,
CD44, CDC27, CDC37, CDC42BPB, CDC50B, CDH12, CDH3, CDK12, CDS2, CDV3, CDYL, CEBPZ, CEP78, CES2, CGN, CHD1L, CHIC2, CHMP1A, CHTOP, CIC, CKAP5, CLINT1, CLTC, CMIP, CMPK1,
CNKSR3, CNN3, CNOT12, CNST, COA6, COG7, COPS2, COPS4, COPS5, CORO1C, COX15, CPNE1, CPSF6, CPSF7, CRABP1, CREBZF, CRTAP, CRY1, CS, CSNK1D, CTCF, CTNNA1, CTNND1, CTTN, CYB561A3,
CYB561D2, CYB5R3, CYP51A1, DAXX, DBN1, DCAF1, DCAF5, DCAF8, DCBLD2, DDB1, DDHD2, DDR1, DDX23, DDX24, DDX3X, DEK, DHX15, DHX16, DHX30, DHX8, DICER1, DIDO1, DLG5, DLST, DNAH11,
DNAJB11, DNAJC25, DNM2, DNMT1, DPEP2, DPH3, DPYSL2, DRAP1, DRC4, DROSHA, DST, DTL, DVL1, E2F4, E2F7, EDARADD, EDC3, EDEM1, EEF1D, EEF1E1, EFHD2, EGR1, EHF, EHMT2, EID1,
EIF1AD, EIF3A, EIF3G, EIF4E2, EIF4ENIF1, EIF4G1, EIF5, EIF5A, EMC6, EN1, ENO1, ENSA, ENSG00000254692, EP300, EPAS1, EPB41L1, EPB41L2, EPCAM, EPS15L1, ERBIN, ERF, ERH, ERLIN2, ETF1, ETS2,
EVPL, EWSR1, EXOSC3, EXTL3, FAF1, FAF2, FAM120C, FAM131A, FBXL19, FBXO21, FBXO28, FBXW2, FECH, FEM1B, FGD1, FIGNL1, FJX1, FKBP11, FKBP4, FNBP4, FOXA1, FOXJ3, FOXM1, FOXRED2, FREM3,
FRYL, FXR2, GABARAPL2, GAK, GALNT2, GALNT6, GANAB, GATA6, GDI2, GGA3, GGCX, GINS3, GLG1, GMCL1, GMFB, GMNN, GNAQ, GNAS, GNL1, GNPTAB, GNS, GOLGA2, GOLM1, GOLPH3, GPAA1,
GPATCH11, GPN2, GRK2, GSK3B, GSPT1, GTF3C2, GTF3C5, H2AZ1, H6PD, HBP1, HBS1L, HDAC1, HDGF, HDLBP, HECTD1, HELZ2, HIC2, HIPK2, HIVEP2, HK1, HMGXB3, HMMR, HNF1A, HNRNPK, HNRNPUL1,
HPCAL1, HSF1, HSP90AA1, HSP90AB1, HSP90B1, HSPA5, HSPA8, HTT, HUWE1, IER5L, IKBKB, IL1B, ILF2, IMPDH1, INO80, INO80E, INTS10, IPO4, IRF6, IRX3, ISG20L2, ITGA2, ITGA3, ITGB4, ITGB5,
KANSL1, KAT8, KBTBD2, KCNH6, KCNQ3, KCTD1, KDM3B, KDM5C, KDM6A, KIAA1191, KIDINS220, KIF12, KIF1B, KIF23, KIF3B, KIFC1, KLF10, KLHL15, KLHL18, KLHL36, KLHL42, KMT2A, KMT2B, KMT2C, KMT2D,
KPNA4, KPNA6, KPNB1, KRT7, LAMA3, LAMA5, LARP4B, LDHA, LDOC1, LIMD1, LIMK2, LIX1L, LNPEP, LOC112694756, LOC128125822, LONP1, LRP1, LRP10, LRP8, LRRC57, LRRC58, LRRC8C, LSM1, LSM3, LTA4H,
LUC7L2, MAGED1, MAP2K4, MAP3K3, MAP4, MAP7D1, MAPKAP1, MARK3, MARVELD2, MAST4, MATR3, MAX, MBD3, MBD5, MCM2, MCM3, MCM5, MCM7, MED11, MED12, MED4, MEF2D, MEN1, METAP2, METTL16,
MFHAS1, MGLL, MGST3, MISP, MKI67, MKNK2, MLEC, MLLT10, MLXIP, MNT, MORC3, MRPL22, MRPL34, MRPL35, MRPL37, MRPL4, MRPL44, MRPS7, MSN, MT-CYB, MTDH, MYC, MYH10, MYNN, MYO1C,
MYOF, NAA10, NAB2, NACA, NANP, NBL1, NCBP2, NCOA6, NDFIP2, NDST1, NDUFA8, NDUFB6, NELFCD, NFATC3, NFE2L2, NFIX, NIPBL, NIPSNAP1, NKIRAS2, NLGN2, NLGN4Y, NME1, NME1-NME2, NME6, NMRAL1,
NOL6, NOLC1, NOTCH1, NPM3, NPTN, NRAP, NSRP1, NT5DC2, NUB1, NUCKS1, NUDT21, NUDT3, NUFIP2, NUP153, NUP205, NUPR1, OBI1, ODC1, OGT, OLFML3, ONECUT2, OS9, P3H2, P3H4, PA2G4,
PACS1, PACS2, PACSIN2, PAFAH1B1, PALM2AKAP2, PAN2, PANK4, PAQR4, PBRM1, PCBP2, PCGF1, PCNA, PCNX1, PCNX3, PCSK7, PDCD4, PDCL, PDIA3, PELI2, PELO, PFKL, PFKP, PGAM1, PHAF1, PHF14,
PHF23, PHLDB2, PIEZO1, PIH1D1, PIK3CB, PIM2, PIP4K2B, PITRM1, PJA1, PKM, PKN1, PLCD3, PLEC, PLXNB2, PMVK, POC1B-GALNT4, POFUT2, POLD1, POLR1D, POLR2B, POLR2G, POP7, PPAN-P2RY11, PPFIA3, PPIB,
PPIL1, PPM1G, PPP1CA, PPP1R15A, PPP1R15B, PPP2R2A, PPP2R5D, PPP4R3A, PPP6R1, PRDX1, PRDX4, PRKAA2, PRKCSH, PRKDC, PRPF8, PRPS1, PRRC2A, PRRC2C, PSEN1, PSMC2, PSMC3, PSMD13, PSMD2, PSME3, PSME3IP1,
PTBP3, PTMS, PTPN1, PTPN3, PTPRS, PURA, PURB, PXDN, PXN, RAB3B, RABL6, RACGAP1, RAD23A, RAN, RANGAP1, RAP1GAP2, RAP2B, RARG, RBBP5, RBCK1, RBM10, RBM22, RBM25, RBM27, RBM33,
RELCH, REPIN1, REV3L, REXO1, RFC3, RFT1, RHOC, RIC8B, RNF167, RNF187, RNF213, RNF34, RNPEP, RNPEPL1, RORC, RPL11, RPL3, RPL7L1, RPL8, RPLP1, RPRD2, RPS14, RPS5, RPS9, RPSA,
RPTOR, RREB1, RSRP1, RTN4, RUSF1, S100A10, SACK1H, SAE1, SAMD4A, SAMD4B, SARAF, SBNO2, SCAF8, SCRIB, SCRN1, SDE2, SDF4, SEMA4B, SEMA4D, SEPHS2, SERBP1, SERINC1, SESN3, SETD1B, SETD5,
SF1, SF3A2, SFN, SFPQ, SGCZ, SH2B1, SH3GL1, SH3KBP1, SHC1, SHISAL1, SIGMAR1, SIK1, SIN3B, SLC20A1, SLC20A2, SLC25A1, SLC25A28, SLC26A6, SLC29A1, SLC29A2, SLC38A2, SLC39A14, SLC3A2, SLC44A2, SLC7A5,
SLC9A1, SMAD7, SMG1, SMG7, SMG8, SMIM29, SMU1, SNRK, SNRPN, SNTB2, SNU13, SNX21, SPAG9, SPINDOC, SPRED1, SRRM1, SRSF1, SRSF3, SRSF5, SRSF6, SSR1, STAT3, STC2, STIP1, STMN1,
STRN4, SUCO, SUPT16H, SUPT4H1, SUPT5H, SURF2, SVIL, SYNCRIP, SYS1, SZRD1, TACSTD2, TAF15, TAF1C, TAF1D, TAGLN2, TANC1, TAOK2, TARBP2, TARS2, TBC1D24, TBC1D25, TBCA, TBK1, TBX3, TCERG1,
TCF3, TEAD1, TECR, TES, TGIF1, TGM2, TGOLN2, THBS4, THRAP3, TKT, TMBIM1, TMBIM6, TMEM11, TMEM178B, TMEM185B, TMEM222, TMEM248, TMEM25, TMEM265, TMT1A, TMT1B, TMX1, TNRC6B, TOE1, TOMM40,
TOMM5, TOP1, TOPBP1, TOR2A, TOR3A, TP53INP2, TPM4, TPRG1L, TPX2, TRA2B, TRAF7, TRAPPC3, TRAPPC6B, TRIB1, TRIM26, TRIM41, TRMT61B, TSC22D1, TSR1, TTN, TTYH3, TUBA1C, TUBG1, TXNL4A, TYMS,
U2AF2, UBA3, UBC, UBE2D3, UBE2G2, UBE2M, UBE2O, UBE2Z, UBN1, UBR4, UBR5, UBTF, UBXN1, UBXN2B, ULK3, USF2, USP5, USP51, USP8, UVSSA, VAMP2, VCP, VMP1, VPS26B, VPS35,
VTA1, WAPL, WBP1, WDR45B, WDR46, WDR81, WIPF2, WNK1, WNK4, XPR1, XRCC6, YLPM1, YTHDC1, YTHDF3, YWHAB, YWHAE, YWHAZ, ZBED4, ZBTB1, ZBTB10, ZBTB4, ZBTB43, ZBTB7A, ZC3H12A, ZC3H13,
ZC3H18, ZC3H4, ZCCHC8, ZDHHC17, ZDHHC20, ZDHHC5, ZDHHC9, ZHX1, ZMYM3, ZNF217, ZNF276, ZNF329, ZNF384, ZNF395, ZNF576, ZNF639, ZNFX1, ZZEF1

microRNA: hsa-miR-340-3p
